Organism: Homo sapiens
Source: DSigDB
Evidence: PubChem bioassay activity

Targets (3):
- APAF1 (apoptotic peptidase activating factor 1)
- ESR1 (estrogen receptor 1): Potency 17.7207 uM
- TDP1 (tyrosyl-DNA phosphodiesterase 1): Potency 7.4993 uM; Potency 21.136 uM

Compound: zidovudine
